Organism: Mus musculus
Source: Mouse Genome Informatics, Mammalian Phenotype annotations of single-gene genotypes
Further genes annotated only to more specific terms: 6640

Genes whose perturbation gives this phenotype (6):
- Ddx19b (DEAD box helicase 19b): Ddx19b<em1Chaw>/Ddx19b<+> PMID:30699353
- Lbx2 (ladybird homeobox 2): Lbx2<tm1Fchn>/Lbx2<tm1Fchn> PMID:17492753
- Pdk1 (pyruvate dehydrogenase kinase, isoenzyme 1): Pdk1<tm1a(EUCOMM)Hmgu>/Pdk1<tm1a(EUCOMM)Hmgu> PMID:33773101; Pdk1<tm1b(EUCOMM)Hmgu>/Pdk1<tm1b(EUCOMM)Hmgu> PMID:33773101
- Scgn (secretagogin, EF-hand calcium binding protein): Scgn<em2Ezb>/Scgn<em2Ezb> PMID:31663849
- Trpm3 (transient receptor potential cation channel, subfamily M, member 3): Trpm3<em1Alsh>/Trpm3<tm1Lex> PMID:33484482
- Zfp92 (zinc finger protein 92): Zfp92<em1Mgn>/Zfp92<em1Mgn> PMID:33653874

Phenotype: mortality/aging
the observable characteristics related to the ability of a mammalian organism to live and age that are manifested throughout development and life span
Identifier: MP:0010768
Synonyms: mortality/ageing
Parent terms: is a mammalian phenotype
Child terms with annotated genes: abnormal induced morbidity/mortality (718); premature aging (71); abnormal survival (6148); slow aging (1)
